# plasma membrane copper ion transport

Organism: Rattus norvegicus
Source: Gene Ontology annotations
Aspect: biological process
Evidence codes: ISO sequence orthology; ISS sequence or structural similarity; TAS traceable author statement

The directed movement of copper ions across the plasma membrane.

Genes annotated directly (2):
- Slc31a1 (solute carrier family 31 member 1): involved in, ISS; ISO
- Cp (ceruloplasmin): involved in, TAS PMID:12099680

Further genes annotated to more specific terms (2):
Slc11a2 Steap2

Identifier: GO:0015679
Synonyms: plasma membrane copper transport
Parent terms: is a copper ion transmembrane transport
Child terms with annotated genes: copper ion import across plasma membrane (3)
